Organism: Xenopus tropicalis
Source: Alliance of Genome Resources disease annotations
Evidence codes: IEA electronic annotation

Associated genes (1):
- flna (filamin A): implicated via orthology, IEA based on FLNA (Hsa)

Disease: frontometaphyseal dysplasia 1
A frontometaphyseal dysplasia characterized by generalized skeletal dysplasia, deafness, and urogenital defects that has material basis in homozygous or hemizygous mutation in FLNA on chromosome Xq28.
Identifier: DOID:0111786
Synonyms: FMD1
Parent terms: is a X-linked recessive disease; is a frontometaphyseal dysplasia
